# GO0017150 trna dihydrouridine synthase activity

Organism: Homo sapiens
Source: miEAA, miRWalk GO mature

microRNAs (7):
- hsa-miR-124-3p
- hsa-miR-186-5p
- hsa-miR-193b-3p
- hsa-miR-24-3p
- hsa-miR-324-3p
- hsa-miR-421
- hsa-miR-7-5p
